Organism: Homo sapiens
Source: CellMarker 2.0
Tissue: Liver
Condition: Cholangiocarcinoma

Marker genes (1):
- NGFR (nerve growth factor receptor): experiment (PMID 35219893)

Cell type: Nerve cell, Liver, Cholangiocarcinoma
Papers: Single-cell Transcriptomic Architecture Unraveling the Complexity of Tumor Heterogeneity in Distal Cholangiocarcinoma. Cellular and molecular gastroenterology and hepatology 2022 (PMID 35219893)
